Organism: Sus scrofa
Source: Gene Ontology annotations
Aspect: biological process
Evidence codes: IEA electronic annotation

Genes annotated directly (1):
- RFX6 (regulatory factor X6): involved in, IEA

GO term: pancreatic D cell differentiation
The process in which relatively unspecialized cells acquire specialized structural and functional features that characterize a pancreatic delta cell. A delta cell is a cell of the pancreas that produces somatostatin.
Identifier: GO:0003311
Synonyms: pancreatic delta cell differentiation
Parent terms: is a intestinal type D enteroendocrine cell differentiation; part of endocrine pancreas development
